Organism: Homo sapiens
Source: Harmonizome dataset Pathway Commons Protein-Protein Interactions
Set type: interacting protein
Association: protein-protein associations from low-throughput or high-throughput protein-protein interaction data
Measurement: association by data aggregation

Genes (380):
SPG21, TNFSF14, NR2C2, AIMP2, TDP2, PIK3CD, JAK1, BEX3, BANP, CDC37, EIF4G1, HTRA2, IKBKB, RBCK1, USP7, BIRC3, EPHA2, DAB2IP, UBE4A, THAP7, SOX9, EDARADD, ZBTB43, UBE2D1, FATE1,
BAG2, TUBA3C, SMPD3, PRKCH, NRK, HSPA4, ZC3H15, ACAD11, UBXN11, CASP2, RHEB, RNF31, NFKB1, PRKN, HSPA1L, MAP3K11, UBE2Z, RUVBL2, EXOC3-AS1, APEX1, AP2S1, HECTD3, EPS15, UBQLN4, SIAH2,
RAD23A, PTK2B, SIVA1, TICAM1, IRF3, ANKRD36BP1, FBF1, SOX30, TNFRSF18, TNFAIP3, USP9X, SLK, CASP12, SMPD1, CDC40, TNFSF4, IRAK2, UBE2O, USP4, MAP3K7, RPL23, RB1CC1, ABL1, RIGI, TAB3,
COG7, RIPK2, NT5DC2, RIPK1, KRT33A, CALM1, MERTK, NRIP1, MAP2K4, AZI2, NECAP2, SHARPIN, LTBR, DTNB, EIF2AK2, TRAF1, RAPGEF4, ANKRD11, TRPC4AP, LIMK2, EEF1A2, PDLIM7, MIB1, ZNF646, ABLIM1,
TNFRSF9, TNFRSF13B, MAP4K3, UBR5, SLC25A5, BID, MTPAP, MST1R, PIK3CG, SPHK1, EGFR, STUB1, AURKB, CDCA3, RHEBL1, TNFRSF1B, CD40, TNFRSF10A, YJU2B, PRKCZ, HSPB2, TRAF6, ATXN1, RUVBL1, MAP4K2,
TUBB, LTB, UBE2V2, NGFR, UBE2N, MUL1, MAP3K14, NUAK1, PIAS2, TIFA, ELOA2, AP2B1, PRKCG, SPATA2, RRAS2, FCHO2, AXL, HSPA9, FBXO28, NFATC2IP, DCAF7, TNFSF10, GABPB1, CD40LG, CD27,
FAM120B, RFFL, JUN, GSK3B, KANSL1, SRSF1, MAP2K7, CHUK, EPHB4, CFLAR, ZBTB16, TAB2, FADD, DIABLO, UBB, CRK, LNX1, ZNF205, SH3KBP1, NFKBIA, RPS6KA3, ZBTB25, FMR1, ZFAND6, FER,
AASDHPPT, TNFRSF4, TNF, MYLK2, TRAIP, LNX2, GOLGA3, TNFRSF1A, HSP90AB1, PARP1, PRKCA, ABL2, NAP1L1, TANK, FNDC11, TRAF3IP2, ACVR1, PRKCD, ATXN7, MYD88, BAG6, HSPA8, TCEA2, RELA, MAP3K1,
QARS, IP6K2, CCDC33, UBA1, AP1B1, CASP8AP2, WDR1, MAPK9, CLTC, TCEANC, NFKB2, CYLD, MAP2K3, HIVEP3, NCAPH2, MAPK8, MTOR, SPRY2, LIMK1, USP2, GCKR, STON2, ZMYND11, USP15, MAP3K5,
TRAF4, ATG9A, HINFP, AURKA, TAB1, TNFRSF12A, IKBKG, TRADD, GORASP2, IRF7, HSPA5, AGO2, TNIK, PEG3, USP53, MAST2, ALPL, PIK3CB, NUDT18, MCCC2, LZTS2, RNF2, IPO11, HSP90AA1, TNFSF12,
CDC42, STK4, RIBC2, TXLNA, USP31, TYK2, TNFRSF14, DNAJA1, CRY1, MAPK11, PDS5A, FXR2, MAP4K4, PFKL, CHMP2B, ALK, CAMLG, CDK9, RPS27A, XIAP, ENKD1, PIK3CA, CASP1, KRR1, MAPK14,
TNFRSF25, MAP3K8, NIF3L1, PRKD2, CASP10, PRKCB, OTUB1, TBK1, MAP2K6, LRRK2, MAP4K5, CALCOCO2, PIN1, TRAF5, CDKN1B, HOXA1, MVP, AP2M1, BAHD1, PRKCE, MAVS, ITPK1, PKN1, RGS14, ARNT2,
TNFSF9, ERN1, TRPT1, SKIC8, PRKAB2, EP300, FBXO7, RIPK3, APEX2, PTPN2, CASP8, TNFRSF19, AP2A1, ACTG1, COG5, ZFP36, TNFRSF10B, SPECC1, HMMR, TRAF3, TNFRSF8, BIRC2, BMP2K, FLNA, VDAC1,
UBC, IKBKE, APPL1, LTA, UBR4, TBKBP1, UBE2V1, STAT1, IL15RA, RFX3, DLGAP5, CDC42BPG, EDAR, RALBP1, TAOK3, WDR82, TXN, TNFRSF11A, CAD, RPS3, MALT1, OAS3, IRAK1, DGCR6, KRT36,
SEC16A, PTK2, PRKCQ, CAV1, IRF4, AFF4, APBA3, TNFRSF13C, TRIM31, RBBP5, DVL2, TNFRSF17, OPTN, AP2A2, TRIM37, PACS2, TUBB4A, MAPK10, LETM1, SMURF2, APIP, COPS5, BCL10, PSMF1, GSTP1,
KIAA0408, RCOR3, SARM1, SETD5, FAM107A

Gene list: TRAF2
TNF receptor-associated factor 2. The protein encoded by this gene is a member of the TNF receptor associated factor (TRAF) protein family. TRAF proteins associate with, and mediate the signal transduction from members of the TNF receptor superfamily. This protein directly interacts with TNF receptors, and forms a heterodimeric complex with TRAF1. This protein is required for TNF-alpha-mediated activation of MAPK8/JNK and NF-kappaB. The protein complex formed by this protein and TRAF1 interacts with the inhibitor-of-apoptosis proteins (IAPs), and functions as a mediator of the anti-apoptotic signals from TNF receptors. The interaction of this protein with TRADD, a TNF receptor associated apoptotic signal transducer, ensures the recruitment of IAPs for the direct inhibition of caspase activation. BIRC2/c-IAP1, an apoptosis inhibitor possessing ubiquitin ligase activity, can unbiquitinate and induce the degradation of this protein, and thus potentiate TNF-induced apoptosis. Multiple alternatively spliced transcript variants have been found for this gene, but the biological validity of only one transcript has been determined. [provided by RefSeq, Jul 2008] (NCBI Entrez Gene Database, 7186)
Link: http://www.ncbi.nlm.nih.gov/gene/7186
